Organism: Drosophila melanogaster
Source: Gene Ontology annotations
Aspect: molecular function
Evidence codes: IBA biological aspect of ancestor; IEA electronic annotation; ISS sequence or structural similarity

Genes annotated directly (2):
- CG31278 (uncharacterized protein): enables, IEA; ISS; IBA
- CG31373 (uncharacterized protein): enables, IEA; ISS; IBA

GO term: peptide deformylase activity
Catalysis of the reaction: formyl-L-methionyl peptide + H2O = formate + methionyl peptide.
Identifier: GO:0042586
Parent terms: is a hydrolase activity, acting on carbon-nitrogen (but not peptide) bonds, in linear amides
